Organism: Homo sapiens
Source: Harmonizome dataset ENCODE Transcription Factor Targets (part 2 of 4)
Set type: transcription factor
Association: target gene-transcription factor associations by binding of transcription factor near transcription start site of gene
Measurement: transcription factor DNA-binding by ChIP-seq

Genes, continued:
ST3GAL1, CRYBB2P1, PI4KA, PYROXD2, PEX16, SLC9B2, DISC1, C2CD3, MIR210HG, LCTL, RABEPK, RNF31, H2AC17, FAM20C, NDUFS4, ARMC6, RAB40B, STUB1, ANTXR2, CAPZA1, TMEM233, COMMD7, TRA2B, ASB9, OFD1,
TUBA1C, TBC1D17, RBM4, DUSP5, AASDH, NUP37, F13B, TMED1, ACTR1B, SLC26A2, USPL1, COQ10B, ATXN1L, PEX5, MMS22L, ST20-MTHFS, FNBP1, DRC9, TP53I3, TMEM230, BPNT1, MINPP1, TBC1D23, GCLM, JKAMP,
DEMA1, ID2, GLI4, LOC145837, CASP10, LPP, RAB11FIP2, CCNA2, DHRS1, TRAPPC10, FBXO4, ATL1, PDLIM5, RAB5C, DHRS7, KIF3A, OCRL, HEXD, MRPL13, CSE1L, MUL1, SH3BGRL2, ADPRS, TRIM25, ARL15,
MYH16, DHCR24, EFR3B, BMPR2, GYPE, EP400P1, TSR3, NADK2, SLC25A22, UBL3, OSMR, CDC42BPB, HTR3B, GSTT1, EIF3E, DYNLT2B, CDC42EP1, PLAU, CTSH, IHH, TADA3, MIR320A, RAB11FIP5, SLC38A1, CPNE4,
MIR2392, CARINH, ATF6B, TOMM40L, PPP1R3B, CCT6A2P, SNORD1B, HNRNPUL2-BSCL2, MOSPD2, CNEP1R1, ST3GAL5, CLHC1, ANGPTL1, ENPP3, MROH8, AGL, MIR423, NDUFV3, MLST8, MAGEA12, SAYSD1, MIR3662, C16orf89, GJB1, INIP,
AGO1, ARSD, FNDC3A, NKIRAS2, CYB5R5, PTH2R, TSPAN32, RPP30, LOC100507462, RNPC3, ADCK1, ANAPC7, HIBCH, IQCK, AGTR1, TCP10L, USP20, GPC6, ELOVL7, GYPB, MIR3142, CCDC163, DIPK1B, SAE1, RAB3GAP2,
ELAPOR2, HRAS, TLR1, ACOT9, LOC100131496, HM13, USP28, CSTB, SNORD26, ERAP2, KDF1, EXPH5, COQ2, RAB40C, TKT, SLC71A1, H2AC21, AP3M1, DUSP16, LETM1, LOC286367, SYNRG, MIR760, TMEM202, CPSF2,
SLCO4C1, SLC13A5, MCM5, SF3B6, NSUN4, TRAF6, MSANTD2, AMOT, B3GAT2, MED10, MIR4665, GRK5, PRRC1, GPAT3, LMCD1, IPCEF1, CLTA, SOCS2, RPS26, NF1, MIR3936HG, POMGNT2, LOC728084, AP5Z1, DYRK3,
PPP2R5E, PON1, MIR626, SHQ1, TET1, ABCA7, ARL4A, PYGM, GNA15, PXDC1, AMN, MIR1181, TMEM255A, NACA, PARP8, DCPS, LSM6, TMEM72, HECTD4, ESPL1, LINC00327, SLC19A2, NOTCH2NLA, GLTPD2, CLDN2,
ALLC, SDK1, MIR3188, JRKL, DCLRE1B, THAP6, KDM1B, FBXO9, UQCRFS1, NDUFA10, DYNC2LI1, MYDGF, POLR3G, RRP12, TUBGCP3, PDZD8, PRKAR2B, MIR3678, AGPS, RABAC1, TRIM33, TFR2, SGK3, CMSS1, SFXN4,
PIWIL4, CACYBP, AURKAIP1, CIAPIN1, CHRAC1, CAPZA2, TRAPPC2B, STAT2, NEK10, POT1, MMAA, RAB39A, LOC646903, SNORD31, FABP5P3, PLA2G6, CDKL4, MIR1282, LOC100130417, PTPN14, HERC3, TTC9B, LCK, TAF15, C19orf73,
RP9, SMDT1, MIR4754, AIF1L, SEMA4C, CHKA, PPA1, CENPQ, KYNU, DPH6, HELLS, CHM, TESPA1, PRPS1, TRIM38, QPCTL, PHB2, ENO1-AS1, FUNDC1, BRMS1, GEN1, SNORD36C, GFM1, FAM161B, NUDT14,
ATXN7L3, SF1, CIAO1, MORC4, RBKS, TRMT61B, GNAQ, ERMARD, SLC39A11, ELP4, BAG1, GOLIM4, SCPEP1, TCERG1, NSMAF, PCDH9, PSMG1, MIR320C1, VIRMA, RPRD1B, TSG101, UGT2B4, PXT1, CUL4A, SPINDOC,
DDOST, NRAS, IL17F, CLPB, LTAP1, LOC100286922, MYL12B, SNORA68, ERMAP, ERG28, FNBP4, MAF1, CST5, KDM4D, TMEM123, MAP2K1, ACAD9, ANKRD31, SERINC4, CEP57, CDC20B, DCTN2, PPP1R9B, BRD3OS, TCTN3,
BCCIP, NGB, CLDN16, DHX9, GALNT2, EPAS1, EXOSC3, C11orf65, FANCD2OS, PLPP3, BCKDHA, STX7, GAR1, LZTS2, HPF1, HUS1, CMIP, NUTF2, SYT17, CALM1, LIN28B, NMNAT3, RNF103, H3-4, A2M,
TMEM114, AKAP1, TMEM140, N4BP2, HEPH, PCGF5, TMEM161B, MRPL46, MAPKAP1, PSME4, STK17A, PHF12, TIGAR, RING1, HDAC4, FRY, TERF2, GSTM4, DNAJC18, SEZ6L2, TOM1L2, ADSL, MDH2, ARF1, FARP1,
URGCP-MRPS24, SOSTDC1, CKS1B, BARD1, DDX20, CLEC11A, KLC4, AMN1, CPLANE2, HSPA4L, JUN, MEAK7, EFHD2, TESK2, INPP5K, RUNDC3B, DKKL1, MIR548F1, CPSF6, SRSF7, SNHG11, TP53INP2, TCEAL1, CYB561A3, BBS7,
SCRIB, CLN8, STK35, MEGF9, LDHAL6A, BRPF1, TRIP13, MIR4443, PCNA, HAX1, EEF2K, MICOS10, RBBP8, CXCL9, GTF2F1, MRPL48, ADAT2, ADSS2, LNP1, SNAI3, BLOC1S5-TXNDC5, LMO4, APEH, HOXC4, CNOT9,
CSDE1, METTL26, PSMG3, ST3GAL3, SNORD12, PGF, NR5A2, PHLDA3, SNRPD1, RPS15, ATXN2L, LYRM7, CDK10, HYAL2, PRKAA2, TMEM144, ANAPC15, LEPROT, DLEU2, MED8, DDX31, SNORD10, ADAMTS6, ATAD5, TMC7,
RBFOX2, MARS1, PTDSS1, GABRB1, CHMP1A, LOC643201, SAMD8, TLE1, ATRN, IL11RA, RAD50, KRTAP5-5, MICU3, FBL, MTF2, SLC25A16, PRPF38A, DHRS13, MAFG, LSM5, POLD4, H2AC25, RPL3, NAA20, NOL12,
TMEM267, ING3, PALS1, SLC22A23, PHYHIPL, BRI3, PANX1, GYG1, NLN, BOD1, PPP1R21, KRTAP10-6, RRM2B, SP100, POFUT1, RWDD2A, FAM151B, KIF22, PROX2, QTRT1, COX14, PCDHGB1, LAMTOR5, LSM14A, METTL18,
RPL28, GMEB1, CRLS1, TOMM7, PFN1, STX8, RPS7, UQCC5, MED9, POLR2A, MRPS2, HNRNPM, ELP5, TNNI2, TRMT11, DHRS2, DNAH12, CLPTM1, SYNCRIP, DGCR6, ITGAV, ROMO1, IFT54, CXorf38, LRFN4,
PSMB4, POLR1E, EXT2, EIF3H, FUT2, INF2, SAT2, AP3D1, ANGPT1, TBC1D10A, U2AF2, SNX7, SNTB1, TST, MID1IP1, TBC1D22B, ABCD3, MX2, UQCC2, PER1, NUDT13, SYPL1, UAP1, DPY19L4, SEC31A,
TENT2, FAM220A, ORC5, PLGRKT, AKR1C1, COA8, PEBP1, N4BP1, NUP210, ISCU, MIR24-2, C5orf22, ODF4, TNRC6A, AACS, LOC728739, KPNA5, ARHGAP26, MAZ, RTRAF, MIR3153, ATXN3, LOC284837, PRDX4, ANAPC5,
TXNDC5, TNRC6B, SSH1, SCARB1, LEMD1, IKZF5, CNN1, GPR35, BRI3BP, PABPC4, GRPEL1, SNORD88C, CPAP, DAD1, RWDD1, QTMAN, GPR39, ECE2, UBE2D4, SRD5A3, SLC25A46, TCIM, CATSPERG, NCLN, PHKA1,
UBB, H3C6, ATP1B3, NME9, NOL9, SELL, C1RL, PPP1R13L, HNRNPUL2, MIR29A, FASTK, GINM1, AOC2, TACC2, CD33, OR4K2, SVIP, SRSF3, HDHD3, GCA, NAXD, RSL1D1, LRRC40, PRPF38B, GON7,
SULT2A1, DCP1A, SULF2, SPOP, SLC16A3, BTBD3, TCEAL4, FUNDC2, PLSCR1, STARD3, TNNI3, ATP8A2, NSMCE2, AP1S2, SHROOM1, KIAA0319L, F10, PAK1IP1, STK16, PPP1R14B, CRTC3, SLC9A8, GDE1, NPR2, AOPEP,
AJM1, OAT, ELMOD3, COMMD1, LARP7, FOXH1, GTF3C2, AARS2, SUPV3L1, HIPK3, EMG1, LSR, PCNX3, HBA1, MBD4, AP2A2, MORN1, ICE2, NFKBIA, PGS1, CDC14A, HERC1, GOLM2, TRPS1, RBM12B-AS1,
ADD1, IK, SLC25A21, RAD54L2, SNORA14B, MAPKAPK3, MIR4434, CYP26A1, FBLN7, OTX1, BBS9, BTG3, KISS1R, DNAJC9-AS1, CD248, LGALS3, IMP3, ELF1, RBMX, OCSTAMP, HMGN1, HEBP2, SSMEM1, ATP5F1B, MOSPD1,
ATG7, FBXO2, SNORA80B, THSD1P1, PACSIN3, AAK1, MIXL1, MEP1A, MORC2, PAXIP1, FAM193B, POLR2C, NEK6, STXBP6, OCEL1, ANKUB1, SNORD45C, CFDP1, BCL10, ID4, SIRT2, NPAT, PDHA1, MIR20A, HSD52,
NDUFA13, AFF4, LAMB3, KLHL8, AP4E1, MICALL2, SNORA84, SPOCK2, UBN2, RLIG1, UMPS, MBOAT1, LOC100506844, HOXA10, RUMY2, ADAP1, COX5B, ABLIM3, OIT3, GSTZ1, FBXO45, TSLIG2, EMC8, NELFA, B3GNT4,
KCNA7, ETHE1, LOC100499194, PRKCZ, NUDT2, MAPKBP1, CHRD, MIR152, ANKZF1, SNHG6, ACAP3, RSPH3, CCL26, FAM32A, PCDHB15, MTCL1, SAR1B, MIR1243, FGB, C7orf25, SDF2, LDLRAD1, GYS1, PSTK, PRIMPOL,
FLYWCH2, STAT6, DNASE1, PBX2, DNAAF2, LYN, SLF1, GATA6, TNFSF15, HSDL2, NIPAL1, RNF4, TMEM242, MIR3160-1, SARM1, NETO2, FAM111B, BPIFB2, ANKRD11, B3GAT3, MAT2B, MITF, KBTBD4, LGALSL, RECQL,
MRPL14, ITPA, SLC9B1, SPEF2, FXR1, IGFBP1, TSPO2, ALKAL2, ATP1A1-AS1, TRAF3IP2, USF2, LBR, PTGES, CYP20A1, LSM12, HFE, PLEKHG2, PHACTR1, SLC67A2, SLC28A1, KMT2C, CCS, TMEM165, GALNT18, SRSF2,
C7, MEX3A, SULT6B1, STAU1, MZT2B, CEP70, RPS24, PEF1, UBE2B, LOC284788, SLC25A15, THPO, SPAG5, MCM3AP, RALGDS, KRT18, HTATIP2, NOP53, ALG11, CAPN7, FPGS, B3GNT2, PNPLA8, PPIL4, ACSS2,
TMOD4, BTN3A3, MIR320B1, SMIM24, CTSS, PDRG1, KDM5C, H2BC10, TXNL1, ELL3, RABL3, PJA2, LENG1, APMAP, MRPL45, FAM185A, IL32, CDCA7, TAF1A, UNC5CL, SH3GLB1, NUFIP2, PSMC3IP, TOMM70, SYAP1,
AGA, NSUN2, MLYCD, COL16A1, C9orf163, DLG4, MRFAP1L1, CDKN1C, PIGF, E2F2, SOS1, PRKD1, GCLC, SNORA57, AUP1, HHEX, TXN2, CALHM5, CYBC1, ANKMY2, BCAS4, IP6K1, SLC35D1, POLD1, TBL2,
RBP4, APH1A, L3MBTL3, PSMD4, PWP1, COA3, THAP7, DCAF17, BSN-DT, FBXO31, CATSPERZ, TET2, INPP4A, STPG1, PRR18, PHYKPL, ATAD2B, LANCL1, DNM1, MXI1, DEGS1, MRPS24, PKN2, DHX40, NPY1R,
KLK10, COQ8B, MPC2, SYNE4, EGLN1, KCNK5, G6PD, NAIF1, CEP162, HRCT1, FLJ33534, ATP5MC2, ANAPC11, ABCA2, SH2D5, CCT5, L3MBTL2, HELQ, CASP9, THBS1, ADPRM, SCRN1, PCSK4, CACNA1H, NR1I2,
AQR, SLC9A7, POLDIP3, ARHGEF17, NDUFA8, ADPGK, PCDHB2, CD3G, TBCCD1, PRG4, SSR4P1, SARNP, CWF19L2, NPHP1, CCDC85C, KRT8, HIVEP1, HDDC3, BTBD10, SPTBN2, MORN2, ALDH3A2, CNN3, SEC22B, MLLT10,
PEX13, CDCA8, PARPBP, SH3PXD2A, TMEM86B, SERAC1, B9D2, HS1BP3, ERLEC1, PPAN, NFIA, CNOT8, AHDC1, NES, PMVK, MCTS2, LOC654342, PCGF1, B2M, CCDC71L, STX5, C20orf203, FHIP2A, MAPK8IP3, EMP2,
AFG1L, GNG5, FAM161A, ANKRD13C-DT, SNX8, RIBC1, LRRC27, RIF1, RPL35A, CHMP6, CAMK2D, USP48, CNOT4, S100P, PEX3, PRKAB2, SAC3D1, MRPL52, STK36, CDC45, RPL23, POM121, RCBTB2, RFXANK, ENTPD7,
LOC440600, KIFBP, WASHC5, NEK8, SPATA7, RMDN3, SEMA7A, PNPT1, NXPE3, PRR14L, TRAFD1, IDH3B, LINC00229, EIF4A1, RAPGEF5, MOB1B, SNORA60, H2AX, CTF1, SRA1, CYTH3, THAP1, PRRT1, RO60, KLHL36,
RPL4, SLC25A23, DENND4A, ALDH7A1, SUPT4H1, PPP4R3A, LOC554206, FANCI, STMN1, KLHL2, MIR4468, JAG1, PABPN1, CRY2, RAD9B, C11orf58, CUL3, DDX56, EID1, SMPD4, ACTR3C, MED16, PDLIM7, PIBF1, ABHD6,
PRR12, C19orf47, PANX2, NAA15, MIR3680-1, A1BG, RNF113A, KLF10, SEL1L3, DKK1, NEK2, GPKOW, GTF2E2, ATP9B, SYNGAP1, UGCG, HTR1E, FLCN, MIR7-3, RFX2, NELFCD, PLA2G2E, PLEKHM3, FAM89B, FLVCR1,
PIGW, USP19, GSE1, NSUN5, ACBD7, URM1, MAP3K3, NAMPT, DUS1L, UNC13D, GABARAPL1, CHD4, DDAH1, PIN1, IL10RB, METTL8, FRZB, SOCS1, SACM1L, FKBPL, S100Z, PRR29, ARHGAP12, ALDH1A1, RPS14,
MIR4280, C22orf39, CAMKK1, PRMT7, SERF2, USP25, N4BP2L2, SPRYD7, CNOT12, IFT70A, NSA2, TPK1, RASSF3, CFH, TCF25, PAK2, SEC24B, SH3GL1, LARP1B, QARS, AAA1, ANKRD27, RPS29, SYN1, RABIF,
LCMT2, FXN, IPPK, LMLN, HPS4, FAM221B, LPIN1, FBXL12, UCK2, MIR17, AHCTF1, LOC100130691, MIB2, MIR144, KIF11, UBE2H, BPIFA2, RAI1, CENPF, GPR3, BLM, KHDRBS3, EXOSC10, MOB3A, RAB33A,
SH3GL3, TMEM126A, PPM1G, HUNK, METTL13, TNFSF10, TREX1, MTMR9, MLLT1, MSTO2P, APOO, SUPT7L, HNF1B, LOC100128398, KIFC3, CUTC, TIMMDC1, KCTD2, SULT1C2, GALNS, UTP15, RAB13, KHDRBS1, THOC1, FRYL,
TXLNGY, FA2H, IL17B, CYP2R1, ATG4C, PALMD, CLIC2, PTH2, SETD3, MCM3, RBBP4, SKIDA1, EXOC6, SMIM11, ARB2BP, LCOR, MANEA, FLVCR2, LRRC8C-DT, ARF5, HECTD3, PDE5A, RFX5, MNS1, BOD1L1,
IQUB, ATP6V0E1, MANF, TMEM41A, DYNLT2, PLEKHB1, COIL, CFAP184, SCO2, TBX1, NFYC, MLH3, ARSB, RBM22, APOA5, RPL39, AKAP13, ARRDC4, DAAM1, CDNF, RLIM, CIDECP1, RPL7L1, CFAP298, C1S,
SHPRH, LSM1, ENGASE, CCDC68, ST20, LACTB, SPTBN1, ARHGAP22, ANAPC4, DUSP19, CORO2A, SNRNP27, PRKAR1B, MIR2861, PHLDB2, SNX31, MASTL, CTDNEP1, MKRN2, H2AZ2, TRPM7, ITGB1BP2, TEAD2, PDIK1L, PPIL1,
CAPZB, CSTF3, NDUFB10, UTS2B, APPL1, CFAP90, HEY2, STN1, SAMD11, CDS2, MPV17, SMC2, MIR4703, MIR3661, MIR129-1, ALDH2, PRKAA1, SKAP2, ABCA5, L3MBTL4, RPAP3, KIRREL2, CHI3L2, NDUFB2, DPH3,
PTBP1, LYRM9, MRPS23, SELENOO, AIFM3, TM2D1, TGIF2-RAB5IF, HLA-L, NF2, CDC50A, CRH, DPY19L3, CTH, FLOT2, POLA1, OAF, CREB3, CDC6, SEC14L5, TRABD2A, RAPGEF1, GLS, MAP3K1, SNORA17A, PLA2G12B,
CBX3, TCIRG1, NDUFS3, TECPR1, RSRC1, MAP3K4, ANAPC1, NXN, SCFD1, HACL2, CEP126, RAD21L1, RER1, FOSB, TAMM41, RAC2, NOP9, MSL1, CDC37, KHDC1, ARID3B, GPRASP2, ERAL1, APPL2, HYOU1,
MAK16, TFEB, TPMT, RGS9, CD55, MED25, AHI1-DT, SMAD7, SLC38A12, USP4, TRIM13, B3GNT3, FLT3LG, UBE2L3, TAF6, STXBP3, PARK7, AGBL5, KNTC1, GOSR1, ESRRA, SFPQ, MDM2, CMC2, PTCD2,
SMC4, NDUFAF4, MYBL1, RPP40, DNMBP-AS1, TNFRSF1A, SLC25A35, CLGN, RAD18, TINAG, C1orf50, CDK3, PGC, STX18, RAB3IL1, TBC1D7, RAB27A, LOC100505912, PSMD11, CHD8, OXCT1, HSPB1, PCNT, PTPRS, CEP57L1,
GPR157, TGFB2, SKI, PI3, CDK6, COLGALT1, PTER, TACO1, STRADB, RBM3, CDK5RAP3, SNX1, TRIM3, OTUD7B, MRE11, BDH2, SLC44A3, FAAH2, ATP8A1, DICER1, RIC8B, OTULIN, MIR200C, DNAJC1, TMEM106B,
NUDCD1, MIR1226, LONP1, QNG1, EEPD1, PLCL1, PPP1R14A, TRIP10, STT3A, TTC32, KRT20, SAP30L, ATG101, LOC100131655, ADNP2, C5orf52, CLDND2, STXBP4, PEMT, B3GNT1, BHLHE40, E2F5, ANGPTL8, CLN5, AFMID,
MOB3C, NECAP1, HMOX2, EXTL3, PSMA2, URB2, IFIT3, RAB21, CARF, SETD1A, FBXL18, KLHL21, AMZ1, AKAP7, UTP14A, STIP1, EED, MFSD11, MIR3158-2, FBXO7, HSPBP1, MIR100, RSU1, ANKHD1, E2F4,
HNRNPA1P10, UBE2Q2, ATG12, MTHFR, APOC3, MIR18A, PDGFB, LYRM4, C2CD2, CYP4F12, MGST1, DNM1L, ABCA4, MIR4317, MOGS, SNORD54, MANSC1, ADD3, ROBO2, PLEKHA3, UNG, MTMR6, GABRE, CCNF, MIR1208,
CREBL2, USP36, SLC41A1, JMJD4, EDC4, GNMT, TYRO3, TPRN, C16orf86, ARHGAP18, FN3KRP, THADA, TRIM21, UBQLN4, MIR3926-1, HNRNPLL, LOC727710, SOCS7, EVC2, ABCF2, HADH, TTC9C, MIR4765, DHX35, LOXHD1,
MFN1, PRRG2, NMUR1, PSMD3, LOC285626, SDHAF1, MRPL4, PCM1, MYO9B, RAB42, TSPAN8, BAG5, FNDC4, NEO1, MIR4795, LOC256880, DDX27, ELMO2, PEAK1, MIR92B, PLCD3, H2AJ, SLC12A9, KIZ, PICALM,
ATAD3B, MELTF, SAV1, ANGPTL5, PTGDR2, RPL13A, TMED7-TICAM2, KPNA3, MLH1, ATRIP, AVPR1B, EGLN2, SRD5A1, PIGQ, SETBP1, NOPCHAP1, TTC39C, MFAP1, MCUB, APC, SLC20A2, LRRC8C, NUPR1, CRAMP1, LINC00862,
PART1, CKLF, FOXA2, STX17, SLC26A6, PRPF40A, CDKN3, TSEN2, STX3, ADAM22, GDF15, MAN1A1, LEO1, PPIG, LOC652276, GUCA1B, DNAJC27, TCEANC2, H2BC18, TAB2, CCDC138, CEP44, C6orf52, CDK5, APTX,
ABCG1, FUBP1, SNORD77, SLC22A11, TMEM259, MIR4767, COLEC11, ETV3, PPY, HSDL1, GSTO1, OR2L13, H2AC13, FZD4, CBX1, PTPMT1, ATXN7L3B, MPV17L2, FGF9, CTU1, TBR1, RNF216P1, BLOC1S6, NDUFB6, TAF5,
SNRNP40, LRR1, SETD1B, RNF122, HSD17B4, MCMBP, DDX49, KCNK1, DDX59, HNRNPA0, DPAGT1, UBAC1, GALNT6, POC1B, RNASET2, MIR548H2, KNOP1, RPL9, SRFBP1, GALT, CREBBP, SNORD73A, KRT8P41, MIR3926-2, KEAP1,
DCUN1D5, HECTD1, DOT1L, TBC1D8, ARF4, KCNQ1OT1, ACAT1, RP1L1, NDUFAF5, CUEDC2, C10orf88, FCHO1, IFT88, NFAT5, TBC1D15, LYRM2, NBPF7P, TRIM24, CTSD, DCP1B, RHBDD1, UBTD2, ASB3, NUCB2, FBXL4,
RIOK1, TUBB1, MYPOP, SLC25A30, CIB1, GNG4, ATP5MK, MOV10, SYNGR2, NAGA, H2BC21, PEX2, INTS10, PPP6R3, SGSH, BCAS1, EIF4E2, MTRF1L, ALPK1, RAE1, IFT140, PLIN1, LRCH4, PIM1, GIPR,
MIR301B, NEDD8, CEPT1, CENPW, DESI2, CLYBL, MTRR, ALG6, MRPS9, TCL6, CAVIN2, SLC35D2, POLR2D, TBCB, ARFRP1, MPRIP, GAS2, C11orf21, PTENP1, MSH2, SARDH, TSHZ1, SPDL1, NFYB, SNHG12,
ACACA, CXorf58, CNOT10, MIR1234, MARCHF8, SLC10A5, DBIL5P, LRIF1, NPAS4, ANKRD16, FKBP1A, KCNE2, SUPT20H, ECD, PIM3, PSENEN, CCDC102B, FKBP3, ARFGEF1, SPATA13, CLCN4, LOC648691, DGAT1, HOOK2, RNF217-AS1,
ARL6, PRIM2, MAGI2-AS3, TRPM4, RNF126, NUGGC, LRATD2, SGTB, SCRN3, AMZ2P1, IFI6, FERMT3, MIR3190, MICOS13, UBE2I, OCIAD2, SIDT2, LASP1, MTFP1, RAB2A, PLEKHH2, NFATC3, RPS25, IL17RB, ACOX3,
NEFH, TRAPPC6B, IL27, PANK2, TMX2-CTNND1, SZRD1, SRGAP1, HMCES, HTRA2, MAP2K5, PTK2B, GJC3, NDUFAF6, GPBP1, CP, KLHL9, ITGA2B, FCHSD1, SAFB, TRAM2, LOC100507501, CEP97, SOCS4, RDM1, SEC14L1,
MBD5, MIR550A1, SELENOF, DYSF, AHSP, MGA, C8B, RNF168, SNX27, SLC45A4, POLRMT, GTF3C5, MIEF1, MIR4734, NUDCD3, TM7SF3, CDC25A, NHLRC2, EME2, LMAN2L, LRBA, PCDHGA12, AIMP1, SHCBP1, SPATC1L,
SRI, KDM5D, CFAP36, FTH1, CENPN, TIGD7, FGFBP3, TIMCC, ANKRD37, TNKS2, FARP2, INTS15, MAPK6, PHC3, AHR, TPRG1L, GLI1, CASC2, CELA2B, DSCR9, CCNK, TRNAU1AP, RSBN1, NECTIN2, FASTKD4,
DLX6, GSDMD, MIX23, EPHA5, ANGPT2, SP3, USE1, ATP6V1G2, SLC7A7, THOC6, ATOH7, SRP9, LAMP1, EVL, SNORD59A, LINC00467, FAM86C1P, H2AC15, CISD1, RBMS2, LMNB2, MTIF2, SNRPC, TSLIG3B, TENT5B,
GAN, ARPP19, COPS3, CHSY1, F7, CLASP1, MVP, DNAAF3, RHOT2, HSF2BP, GJA9, EHBP1, EVC, FIGN, USP16, GALK1, SSR3, NGLY1, PTCHD4, RIOX1, COX7B, RBFA, ABHD17B, TRIM37, ITPRIPL2,
HMGN4, MYO19, MRRF, SNX15, ABHD14A-ACY1, NUP62, NFYA, COMMD3-BMI1, COPZ2, LRIG1, PRDX5, XTBD1, PARP14, TRAPPC4, MYO1D, GLUL, CRY1, DNAJC12, PRUNE1, CRIM1, ATP1B2, CMAS, CSRNP1, FIZ1, SLC2A3,
DHX36, SNAPC2, ARL8B, MED31, USP1, RELT, MOGAT3, TTLL11, EML6, MIR557, CEP295, PRKAB1, CA11, EMC9, IER5, MAK, SNAPC3, UBE2D2, TRPM6, ELOVL4, HSP90AB1, SLC39A1, DRC12, NCOA2, CCDC183,
DBF4B, NVL, CSNK1G2, AMZ2, UBL7, SEC22A, INO80B, DTYMK, SLC35G2, CORO7, PYGB, C9orf72, SPATA18, SNAI2, CHERP, TENT5C, PAFAH1B2, GLIPR1L1, PHF5A, GTF2IRD2B, RIN2, RAB2B, TKFC, RAP2A, SLC25A5-AS1,
CARS2, BCL6, DBT, ABHD13, LMNB1, GPC3, HMGA1, DDI2, PDCD5, TM4SF18, NDRG1, MIR425, OSBPL8, SERPINH1, ACTRT3, RHCG, CXCR1, PSMB1, TFIP11, SCRT2, GSTCD, CFI, JMJD1C, FADD, FBXO33,
DOCK8-AS1, MTFR1L, KCTD19, RAB4B-EGLN2, DERA, MIR1204, RBM33, PCBD2, RHOH, ANKRD10, ARFIP1, NSMF, TMEM167B, PSMD1, HSPA13, PHF14, TRIT1, DENND5B, GNPTG, ETF1, TMEM209, SMYD5, GCH1, TXN, NUP42,
THRA, FTCDNL1, NAP1L4, PIN4, MX1, HDAC6, NDUFA9, LINC00482, UQCRHL, TMEM63B, VAPB, CENPT, GPAM, S100PBP, CHMP4C, LOC100128531, CRLF3, HOXB3, GALE, MACO1, DMAP1, NPDC1, ABTB2, POLR2H, C2orf72,
GOLT1B, MIS18BP1, DLEU1, SPINT2, RFXAP, OMA1, FOXRED1, DXO, PSMA4, UBR5, DDHD1, CASTOR3P, SURF1, PTPRK, CEP128, FBXL17, NAB2, RAB5B, EPO, IGF2BP1, CPSF4, RGS20, LOC344967, RPL32P3, RPAP2,
TIMM29, TDRD3, CABIN1, MIR4741, H2AC6, HIF1A, DUSP3, SLTM, PLAAT4, C8A, UBOX5, RASSF10, DNASE1L1, DST, UEVLD, UTP3, TMEM216, CCM2, MAT1A, MACROH2A2, TMEM117, APOL2, BCL7C, RCE1, ABCA1,
RNF182, ERF, MIF, PRIMA1, CHN2, SRSF1, LOC100506368, SCARNA13, RFK, METTL16, PAN3, FBXL19-AS1, HSPB6, ARL5B, H2AC14, LINC00240, INTS2, CRISPLD2, RILPL1, HYAL3, PPP1R37, SLC16A14, DNPH1, DENND4B, C22orf31,
ELAC1, LOC100507346, TADA1, HDAC1, CMC1, APOE, BLVRA, ACBD4, MOSPD3, IFT27, POLR3C, CNNM3, SSBP3, PAQR9, EXOC3L4, PSD, ELP3, ASB16-AS1, RASSF5, IARS1, USP7, SDF4, SNORA7A, P2RX4, UBE2O,
LIPC, LOC284009, FMNL2, FKBP9, ARMCX5, TMCC2, SLC33A2, SCO1, ERI1, SLC26A8, PMS2P3, PPIC, FBLN1, TOMM22, CX3CL1, TRAPPC2L, CEP19, SUMO2, SIAH1, FANCE, DSG2, NAA16, PLK3, FMO4, PAM16,
FAM156A, OTUD6B, SMU1, PLVAP, IQCH, MED1, SLC29A1, GPR137, SOAT1, RHEB, HMGCS1, CUX1, KIF23, CPSF7, PLCXD2, LOC286190, MKRN1, LOC200772, SLC35B2, HP, TUSC3, DUSP9, PFKM, MIR4663, COMMD2,
CNBP, DAPP1, BABAM1, NOC3L, MAP4K4, COCH, GYPC, MIR3646, RHOV, CCDC61, MED14, CCAR2, ARMCX4, MST1, TMEM106C, HSPA14, SENP2, MYLK4, LIG3, GSK3A, TMLHE, SYDE1, IRAK1BP1, TRIAP1, PTGES3,
RNF2, CCDC150, FTL, SHC3, PCDHB4, DDHD2, PITPNM1, TUBA1A, MRPL16, SIK2, BRD3, ANKRD40, KLHL23, CBLN2, DYNLL2, GEMIN7, CACFD1, CIRBP, RYK, BST2, G2E3, MYNN, HOXA10-HOXA9, SEC14L4, STIL,
SLC25A3, CWC15, APOD, TRIM23, QSOX2, TBC1D16, CEP20, MIR4435-1, NPFF, BRD4, DDX42, CUL1, DEPTOR, MTCP1, SDSL, RFFL, SMAP1, KIF2C, NDUFA1, MRPS26, BEST1, SIGMAR1, TRIB2, DSTYK, RIPOR3,
SESTD1, TASP1, TAFA2, DHX34, HNRNPH1, CENPP, MIR933, MRFAP1, PLRG1, CRYZL1, GFPT1, VCF2, OIP5, MED11, POLR2K, CINP, C19orf33, SLC25A6, CDC42EP5, FNDC3B, MIR3178, TOR2A, TTC41P, KRTAP2-4, LDAH,
PDCL, UBE2W, PLK1, EIF1AY, AP3B1, TSEN15, CXADR, NXF1, RNF185, LOC729506, MPZL2, SLU7, MGST3, RAPH1, DMWD, DNAAF5, PRPF18, DEK, PER3, LIN7A, SRP68, SALL1, HP1BP3, AIFM1, MITD1,
RCC1, AKT1S1, CLCC1, SMAD3, ALKBH1, FYB1, FN1, TEX264, CMTM2, NPC2, SIPA1L3, FAU, CBLL1, TMEM169, GCN1, RELA, ACAD10, IKBKG, LOC100288069, AP5M1, KANK1, COA1, COX7A2, MICAL1, CCNL2,
ITFG2, USF3, ABHD2, FRMD6-AS1, RPL26L1, IQGAP3, DZANK1, GGN, UBXN2A, SLC22A5, CLP1, GTPBP1, TTC3, MPV17L, MYL6B, EZR, KRT10-AS1, ING5, DNAJC13, FBXW2, FXR2, DNAAF4-CCPG1, MIR1307, TTC39B, TPRKB,
TGFBR2, MFN2, LOC100288181, DCPH1, FOSL2, SERPINA10, RAN, SPATA31D5P, H2BC8, IFI35, MORF4L2, TMEM39A, MDK, FRG1BP, TMEM107, ELOF1, UCA1, ABHD12, CCDC191, MIR4678, EPOR, SLC10A3, ESYT2, NAA25, ARPC1A,
TECR, RGPD5, MYC, MIR503, MIR3616, UNC119B, C2orf76, APOA2, CWC22, B3GALT4, RNF114, CYB5B, CLSPN, KATNB1, RABGEF1, RHPN1-AS1, ORC1, OPA3, BCDIN3D, NUDT22, DBF4, MIR3143, GDF9, PPM1J, MXD1,
RRBP1, ARID5B, CDC34, TGFA, BRCA1, ADGRD1, TMEM223, NUDT19, SLC9D1, CPSF4L, MIS12, SERTAD2, ODC1, SERINC1, LINC00313, REEP4, SKIC3, CMTM8, PXDNL, IPO7, SUCLG2, MRPL44, UBALD1, CYP46A1, STAMBP,
MBD6, RPL13AP20, GMFB, KCND1, ARPC2, RABGAP1, PLEKHA1, EPM2A, LDB1, LOC286238, NFKBIZ, TOR1B, ATP2A2, PSMG2, GSTP1, OBSL1, TRAPPC2, PERP, TBX19, GIPC1, SYNJ2, TNFRSF10D, KANK4, NMNAT1, DERL1,
SNORD12B, GUSB, IQGAP1, CRYM, TIGD2, DMXL1, CCDC82, SMCO4, NFX1, RTBDN, LIAT1, LMF2, WASHC4, TRNT1, BMF, PTGR2, PCDHA3, SF3B5, PRADC1, SYS1-DBNDD2, CLDN4, DIP2B, MIR143, UBL5, PLEKHA4,
CASS4, SPRYD4, PPID, HGSNAT, SLC25A32, AFM, TTLL6, SMC5, FERMT2, COQ5, PRM1, MSL3B, ETFRF1, B4GALT4, CASP2, STARD7, SNORD105, TMEM50B, FAM110A, SCAI, SLC35A5, CCL20, NID1, TP53BP1, ARF6,
FECH, IL6, RPS12, NFS1, LSM10, OR4K17, HIGD1A, HBB, LOC100507373, ANP32B, CDC40, ANKRD24, ISYNA1, SPIN2B, PHF20L1, SPRTN, ARHGEF12, AIRIM, CFAP61, H3C4, PNO1, MAX, DYNC1LI2, PANK3, BBS10,
SHMT2, RELN, RMRP, SNED1, ITGB3, KIAA0825, CA2, ANKRD13D, MIR549A, SLC12A5, PSCA, RNF123, ME1, SPATA2L, UTP18, JADE2, KPTN, FARSB, UBE2T, GLYCTK, NOCT, IMPG2, DDX10, ERCC5, TCFL5,
DCTN6, NIBAN2, CMTM4, RPL41, ADGRA2, TDP1, GMPPA, GPHRB, TIPARP-AS1, DERL2, TLR6, METTL6, GART, HAL, FBXO22, ARHGDIA, NME1, RPL30, GAL3ST4, SNX4, HAPSTR1, GMPR2, SMARCC2, CLDN6, TIGD6,
SPG11, NHEJ1, TSGA10IP, TOP3B, STEAP1B, SCLY, PROKR1, MAML1, LOC100131347, GCSH, BDH1, GTF2I, RNASEK-C17orf49, THAP10, ADCK5, LINC00596, FLAD1, KIF5C, PPP1R8, RBM7, BECN1, LOC339593, COX8A, JMJD6, PCDHB5,
DCAF11, NOTCH1, ALG8, FEN1, RAD51AP1, CD302, HMGB2, LOX, TCHP, SLC39A3, MATCAP2, GDPD1, SNRK, MIR3134, BTBD7, ACADSB, INAFM1, PXMP4, SH3PXD2B, GEMIN6, STAT1, SPAST, PCSK7, CSNK1G3, ELOVL2,
MAPK9, FABP3, LOC100499484, ATP6V1B2, CPED1, TLCD4-RWDD3, TFCP2, DZIP1L, MIR199B, ANKS1A, ANKH, COBL, RTCB, SNW1, TNPO1, LGR4, SLC35D4, PGM2L1, NRG4, SEC23B, BTRC, NUBP2, PJA1, CREB3L4, ACAT2,
ALDH4A1, NUP58, ERI2, AIP, GK, ASH2L, TAOK2, IGBP1, SLC44A1, BUD31, NKTR, ABCA3, SNX29, GTF2E1, AK1, CCDC40, EPB41L4B, ENOPH1, ALDH18A1, PITHD1, TOP2A, RAI14, HBP1, COMTD1, ADAT1,
VAMP1, CMKLR1, RAB9A, HNRNPH2, SLC35B3, ARID4B, SEPTIN7P2, DAZAP1, TBL1XR1, RRP15, ACP1, MIR4479, FBXO42, PLA2G4F, RRM1, ERAP1, RAB3A, SPPL2A, PCSK1N, COA4, SMIM12, MARF1, CIPC, IL4I1, TPTE2P1

Set: ARID3A
AT rich interactive domain 3A (BRIGHT-like). This gene encodes a member of the ARID (AT-rich interaction domain) family of DNA binding proteins. It was found by homology to the Drosophila dead ringer gene, which is important for normal embryogenesis. Other ARID family members have roles in embryonic patterning, cell lineage gene regulation, cell cycle control, transcriptional regulation, and possibly in chromatin structure modification. [provided by RefSeq, Jul 2008] (NCBI Entrez Gene Database, 1820)
Link: http://www.ncbi.nlm.nih.gov/gene/1820
